GO term: positive regulation of calcium ion-dependent exocytosis
Species: Xenopus tropicalis
Database: Gene Ontology annotations
Description: Any process that activates or increases the frequency, rate or extent of calcium ion-dependent exocytosis.
Identifier: GO:0045956
Synonyms: up regulation of calcium ion-dependent exocytosis; up-regulation of calcium ion-dependent exocytosis; upregulation of calcium ion-dependent exocytosis
Parent terms: is a regulation of calcium ion-dependent exocytosis; is a positive regulation of regulated secretory pathway
Regulates: positively regulates calcium-ion regulated exocytosis
Aspect: biological process
Evidence codes: IBA biological aspect of ancestor

Genes annotated directly: involved in, IBA (7):
- cacna1c (calcium channel, voltage-dependent, L type, alpha 1C subunit)
- cacna1f (calcium channel, voltage-dependent, L type, alpha 1F subunit)
- cacna1s (calcium channel, voltage-dependent, L type, alpha 1S subunit)
- doc2a (double C2 domain alpha)
- doc2b (double C2-like domains, beta)
- rph3a (rabphilin 3A)
- rph3al (rabphilin 3A like (without C2 domains))
